MP_ABSENT_VITELLINE_BLOOD_VESSELS
Mus musculus, MSigDB 2026.2.Mm, Mammalian Phenotype Ontology

absence of the vascular network that supplies the yolk sac

Exact source: MP:0001719

Members (65):
- Acvrl1 (activin A receptor, type II-like 1)
- Apela (apelin receptor early endogenous ligand)
- Arnt (aryl hydrocarbon receptor nuclear translocator)
- Bmp10 (bone morphogenetic protein 10)
- Bmpr2 (bone morphogenetic protein receptor type 2)
- Ccnf (cyclin F)
- Cdh5 (cadherin 5)
- Crebbp (CREB binding protein)
- Cripto (cripto, EGF-CFC family member)
- Csk (c-src tyrosine kinase)
- Ctbp2 (C-terminal binding protein 2)
- Dicer1 (dicer 1, ribonuclease type III)
- Dll4 (delta like canonical Notch ligand 4)
- Dnaaf2 (dynein, axonemal assembly factor 2)
- Eng (endoglin)
- Enpp2 (ectonucleotide pyrophosphatase/phosphodiesterase 2)
- Erbb2 (erb-b2 receptor tyrosine kinase 2)
- Ets2 (Ets proto-oncogene 2, transcription factor)
- Etv2 (ets variant 2)
- Etv6 (ets variant 6)
- F2r (coagulation factor II thrombin receptor)
- F3 (coagulation factor III, tissue factor)
- Fn1 (fibronectin 1)
- Foxf1 (forkhead box F1)
- Foxo1 (forkhead box O1)
- Furin (furin, paired basic amino acid cleaving enzyme)
- Gata1 (GATA binding protein 1)
- Gata2 (GATA binding protein 2)
- Gna13 (guanine nucleotide binding protein, alpha 13)
- Hacd2 (3-hydroxyacyl-CoA dehydratase 2)
- Hand1 (heart and neural crest derivatives expressed 1)
- Has2 (hyaluronan synthase 2)
- Hsd17b12 (hydroxysteroid (17-beta) dehydrogenase 12)
- Hsd17b7 (hydroxysteroid (17-beta) dehydrogenase 7)
- Ilk (integrin linked kinase)
- Kdm8 (lysine (K)-specific demethylase 8)
- Kdr (kinase insert domain protein receptor)
- Lefty2 (left-right determination factor 2)
- Mapk7 (mitogen-activated protein kinase 7)
- Mpi (mannose phosphate isomerase)
- Mycn (Mycn proto-oncogene, bHLH transcription factor)
- Myl7 (myosin, light polypeptide 7, regulatory)
- Myocd (myocardin)
- Nkx2-5 (NK2 homeobox 5)
- Notch1 (notch 1)
- Npm1 (nucleophosmin 1)
- Osr1 (odd-skipped related transcription factor 1)
- Ovol2 (ovo like zinc finger 2)
- Pkn2 (protein kinase N2)
- Plpp3 (phospholipid phosphatase 3)
- Pofut1 (protein O-fucosyltransferase 1)
- Ppp3r1 (protein phosphatase 3, regulatory subunit B, alpha isoform (calcineurin B, type I))
- Ptk2 (PTK2 protein tyrosine kinase 2)
- Raf1 (Raf1 proto-oncogene, serine/threonine kinase)
- Rapgef2 (Rap guanine nucleotide exchange factor (GEF) 2)
- Slc8a1 (solute carrier family 8 (sodium/calcium exchanger), member 1)
- Smad5 (SMAD family member 5)
- Stk11 (serine/threonine kinase 11)
- Tal1 (T cell acute lymphocytic leukemia 1)
- Tbx3 (T-box 3)
- Tgfb1 (transforming growth factor, beta 1)
- Tgfbr1 (transforming growth factor, beta receptor I)
- Tgfbr2 (transforming growth factor, beta receptor II)
- Tonsl (tonsoku-like, DNA repair protein)
- Ubp1 (upstream binding protein 1)
